Organism: Homo sapiens
Source: Harmonizome dataset HMDB Metabolites of Enzymes
Set type: metabolite
Association: protein-metabolite associations by manual literature curation
Measurement: association by literature curation

Genes (34):
APOA1 APOA4 APOA5 APOB APOC3 APOE CD36 CEL CES1 CETP CPT1A CPT1B CPT2 DGAT1 DGAT2 LIPA LIPC LIPE LIPF LIPG LPL MGLL MOGAT1 MOGAT2 MOGAT3
MTTP P4HB PLB1 PNLIP PNLIPRP1 PNLIPRP2 PNPLA3 PNPLA4 SLC27A1

Gene set: TG(22:1(13Z)/20:2n6/18:2(9Z,12Z))
Link: http://www.hmdb.ca/metabolites/HMDB51699
